Organism: Homo sapiens
Source: Harmonizome dataset DISEASES Text-mining Gene-Disease Association Evidence Scores
Set type: disease
Association: gene-disease associations from automated text-mining of biomedical literature
Measurement: association by text-mining

Genes (189):
PGR, ESR1, ERBB2, CD34, TP53, HERC4, SYNJ2BP, NAA15, KRT15, PCNA, KRT14, NUCKS1, KRT8, RASSF8, MKI67, KDM4A, PIP, RASSF1, MED19, KRT31, F8, ESR2, DOCK4, ACVR1C, KRT7,
KRT5, AR, RHEB, RAB27B, PRL, USP22, HIC1, EGFR, ST14, GREM2, SLC5A5, SNCG, EFNA3, PZP, LAMA5, WEE1, CLDN6, FSTL3, PELP1, MMP2, RPS6KB2, A1BG, PAK4, PLVAP, CALR,
NMU, MIB1, HDAC1, AMHR2, VASH1, PYM1, GRIK4, DIO1, MFGE8, SMUG1, RARB, DDX53, FAP, CSH1, KDR, DIRAS3, ACTA1, FST, PARVA, H4C6, H4C15, H4C12, H4C8, H4C3, H4C1,
H4C2, H4C5, H4C11, H4C9, H4C4, H4C14, H4C13, H4C16, CSH2, MOGS, AOC3, RUNX3, FANCB, BRCA2, MYC, SEMG1, HRG, MATN1, IFITM1, PPP3R1, FLAD1, NEK8, GGH, PPP1CC, CD44,
TPM2, RAP1A, FASLG, GHR, SLC2A1, CTSD, TP73, ROBO1, RBP1, AGO2, CHMP2A, TNFRSF10A, HBA1, PPT1, KITLG, FGF1, MED12, PLG, SLC4A4, SULT1E1, HBA2, S100A10, CFL1, ADGRV1, TGFA,
PPP1CA, AOC2, BRCA1, CCND2, G6PD, SYK, HMGA2, ALPG, ALPP, ALPL, PTGS2, IDH2, TGFB1, ACP3, PPP2CA, CCND1, TIMP3, MUC1, SPP1, NGFR, FN1, HSD17B1, TPM1, CXXC1, HK1,
MIR21, TAP1, VEGFA, CD68, MYCL, BCS1L, SRY, PTEN, SERPINF2, TRH, SYP, CMA1, LAX1, CALD1, IFNG, PMS2, PRKDC, LALBA, H2AX, DES, WT1, CDKN2A, KLK3, POMC, CHGA,
CD72, SRSF1, FGFR1, PLAT, ITGA2, IGF2, IDH1, EFNB2, AHR, GFAP, MGAT4C, KCNAB2, NR3C1, PRRC2A

Gene list: thoracic benign neoplasm
An organ system benign neoplam that is located_in the thoracic cavity. (Human Disease Ontology, DOID_0060097)
